# body posture wavelength variant WBPhenotype:0002294

Organism: Caenorhabditis elegans
Source: WormEnrichr library Phenotypes WormBase 2018
Set type: genes associated with a phenotype

Genes (9):
egl-23, egl-31, mod-5, npr-9, snf-5, unc-103, unc-4, unc-55, unc-7
